Organism: Danio rerio
Source: Gene Ontology annotations
Aspect: biological process
Evidence codes: IBA biological aspect of ancestor; IEA electronic annotation

Genes annotated directly (2):
- si:ch73-91k6.2 (si:ch73-91k6.2): involved in, IEA
- st6galnac1.1 (ST6 (alpha-N-acetyl-neuraminyl-2,3-beta-galactosyl-1,3)-N-acetylgalactosaminide alpha-2,6-sialyltransferase 1, tandem duplicate 1): involved in, IBA

GO term: oligosaccharide biosynthetic process
The chemical reactions and pathways resulting in the formation of oligosaccharides, molecules with between two and (about) 20 monosaccharide residues connected by glycosidic linkages.
Identifier: GO:0009312
Synonyms: oligosaccharide anabolism; oligosaccharide biosynthesis; oligosaccharide formation; oligosaccharide synthesis
Parent terms: is a oligosaccharide metabolic process; is a carbohydrate biosynthetic process
